Disease: Stevens-Johnson syndrome
Species: Homo sapiens
Database: Orphanet rare diseases and associated genes
Description: A limited form of Stevens-Johnson syndrome/toxic epidermal necrolysis spectrum characterized by destruction and detachment of the skin epithelium, involving less than 10% of the body surface area, and mucous membranes. Onset usually occurs 4-28 days after administration of the causal medication and is most frequently associated with anticonvulsants, antibacterial sulfonamides, allopurinol, nevirapine, and oxicams (non-steroidal anti-inflammatory drugs), but many other medications have also been implicated. The disease is not induced by medication in 15% of cases. Histology is characterized by an epidermal necrolysis. Multiple disabling long-term sequelae (especially cutaneous, ocular and psychological) are frequent.
Identifier: ORPHA:36426
Parent terms: is a Stevens-Johnson syndrome/toxic epidermal necrolysis spectrum

Associated genes (2):
- IKZF1 (IKAROS family zinc finger 1): major susceptibility factor, PMID:25672763
- HLA-B (major histocompatibility complex, class I, B): major susceptibility factor, (not yet assessed)
